Organism: Homo sapiens
Source: Enrichr library DisGeNET
Set type: genes associated with a disease
Resource: https://www.disgenet.org

Genes (23):
AGXT, CD38, CRISP2, CTSB, FOXP3, IFNG, IL10, IL13, IL33, IL4, IL5, IL9, ITGAX, NELFCD, PRSS55, RETN, SOD1, SPZ1, TGFB1, THBS1, TNFRSF8, TNFSF8, TYROBP

Gene set: Helminthiasis
